protein initiator methionine removal involved in protein maturation (GO:0035551)
Mus musculus, miEAA, GO Annotations indirect mature

microRNAs (5):
mmu-miR-1903, mmu-miR-193a-3p, mmu-miR-193b-3p, mmu-miR-1941-5p, mmu-miR-3969
